Organism: Homo sapiens
Source: Harmonizome dataset Pathway Commons Protein-Protein Interactions
Set type: interacting protein
Association: protein-protein associations from low-throughput or high-throughput protein-protein interaction data
Measurement: association by data aggregation

Genes (1249):
TUBB4B C18orf32 KRT6B STRBP SLX4IP HDAC2 EDIL3 PRMT5 IPO9 PDCD5 SHOC2 SRP9 RPL4 TAP2 H1-2 GRWD1 PDCD6IP PELO ENO2 RBM34 PSMC6 NAA15 ACTL6A CUL1 CELF2
ACTR5 VPS28 CSNK2A2 OAZ3 DHX15 ABCF1 DOCK7 AHNAK YES1 RAB5C IQGAP3 RPTN PRDX3 CDC16 MAP1LC3A PPP2CA MRPS34 ESYT1 GMDS ITGA11 NDUFA2 WDR11 MRPS14 DNAJC7 EPPK1
PPP2CB CDC26 MSH2 PDHB FTSJ3 INO80 SSBP1 SPTLC1 H2BC11 KRT77 HNRNPL TUBB8 FBXW8 FH YAE1 GSN RPS2 FLG2 TFAM ANAPC4 UQCRC2 MRPL13 STON2 NEFM ERCC1
U2SURP MYH9 KRT3 AP2A1 DPYSL2 HADHA RASSF1 TPI1 STOM RPL7 PRDX1 ACLY DARS1 DYNLL1 EIF3E CDC23 ARHGEF1 SERPINB13 PSMA7 TUBB6 ANGPT2 HSP90AB1 CRKL ACACA AP2B1
ACTG1 SNRPG KRT76 SDHA DDX47 LGMN TGM2 HPRT1 FZR1 DHX30 CNTNAP2 XRCC5 UBE2L3 ITGAV HDAC5 YBX1 STX4 YWHAG KRT6A INO80C TIMM50 VPS26A MYBBP1A H2BC12L SDHB
KRT24 FSCN1 PPP2R5A CDK1 TUBA1C RCC2 TERF1 POLR2B TMED10 RRP1 HSP90AA2P TUBA1B CSNK2B COXFA4 NUP210 PSMG3 ERC2 PTBP1 PELP1 KANK2 CBX3 TUBB3 PSMD6 GDI2 PICALM
MCM2 MTHFD1 YTHDC2 SNRPB SRI GNAI2 RPS20 PRKDC ZNF121 RTCB EIF5B SYN2 BAG2 ZW10 SRSF5 VPS35 PSMC3 RBM22 AGO3 CAPZA1 SQOR NECAP2 RPL22 EWSR1 TFRC
TOP1 MRTO4 XPO1 LRRC59 SUPT16H RPL7A SMC4 RPL29 PSMC4 PRKCI PPID ITGB1 CDK4 MCCC2 SFPQ LPCAT2 MYL12B PRKCB CFL1 RAB15 GFAP LTN1 PSMD1 HSPA1B RPL23A
GSTP1 PFKP HSPA2 MAPKAP1 ADRM1 PSMA5 DHX9 NUDT21 KRT17 RAP2B GEMIN2 SLIRP TRMT1L LGALS3BP KLHL12 PGAM5 PSMD7 DIMT1 CAP1 SMC2 STK4 SLC25A11 SEC22B KEAP1 NEK9
EIF3K GSTO1 U2AF1 SF1 JUP PSMB8 EEF1B2 FANCD2 KRT6C RNPS1 GLRX3 HSP90B1 H2AZ2 NUP188 YTHDF2 SF3A3 ACTBL2 RAB39A PSMD8 PSMC5 SLC25A12 MCM5 TIAL1 STRAP TEX10
COPG2 AKAP8 PPP6C EEF1G QKI ARHGEF2 RBM15B PKP1 GTF2I STK3 SRPX CAST GCDH PA2G4 HECW1 PTGES3 MRPS22 UBE3B TMBIM4 APOBEC3B AASS TIMM17B HADHB STXBP1 GTPBP4
SVOPL IQCB1 TNKS VCP GALE ELOC MSH3 STXBP3 SLC25A1 RBM15 PSMB7 GRB10 ANAPC10 LASP1 CORO1B RPS15 UCHL1 RANBP6 ELOB SMN2 VAPA CCT4 RPS26 GNAI1 ITGA4
MYO9B RPL13 ITGA5 PCP4 YWHAB IPO13 GLUD1 DNM1 H2BC13 GUK1 CDKL1 ATG4B PCMT1 PSME3 UCHL5 KRT18 UBC DNAJA2 CUL3 CAB39 COPG1 BAG4 PRDX6 MPP1 DLD
BEND5 RCC1 RNF146 TAF15 RAE1 RPS3A HSPE1 PFN1 SMURF2 RPP30 RPS27A LGALS7B RPS19 NARS1 ATP6V1G2 NUP133 SEC24B PTPN2 CBR3 EIF3M FLNC PWP1 IMPDH2 CARM1 RTRAF
MACF1 PSMD10 RBBP6 KPNA2 RPL31 NFE2L2 RPL10L RFC2 SNRPD1 UBE2N PSMD3 RAC1 HIRIP3 CTSD KRT71 KRT13 HNRNPH3 ILK LDHA PSMA2 FBXO2 CALML5 TTC27 HNRNPH1 DDX6
RPS10 RPLP2 RFC5 CNN2 BZW2 FKBP10 ECH1 MYL4 POLR1C TUBA1A RBMX SEPTIN9 SEC23A HSPH1 THOC6 SLX1B LGALS1 KPNB1 ALYREF FUS PTGES2 RPL12 HSD17B10 NAT10 LOX
PCBP2 FLNA TTC9C PSMA6 HDAC1 IQGAP1 CCNE2 HNRNPDL DAZAP1 CEP290 ATP2A2 SUB1 MAG CSTB PPA1 HNRNPAB NDUFV2 RAF1 BRIX1 ATP6V1B2 HSP90AA1 PPIA PSMD11 HSPA4L HSPA5
LSM2 ACTR8 PI4KA SNRPD3 SRSF2 SMARCA5 RDX TGM1 APC ARF4 CLIC5 COPE LMNA NEK1 ASPH S100A11 POLD1 APOBEC3C RALY FASN HNF4A CCT5 NHP2 PSMB6 C1QBP
LETM2 PDIA6 CSE1L NFKB1 PIP LRRC47 HASPIN QPCT UBE2C HSPG2 RPN1 RPS6 SLC25A3 SNRPD2 DDX17 RPL14 DNAJB6 ANXA4 SEC23B KRT27 SERPINH1 SSB HBA2 PFDN2 TLN1
RBM12B RPSA ILF2 RAB11B OXCT1 ANAPC2 NUCLEOLIN USP14 TF UBE2E1 RASSF5 CLIC1 CORO1C PSMA1 UBE3C PTPN11 DDX5 NUP155 VASP NUDT3 ARL2 GEMIN6 KARS1 MUS81 MAP1B
XPO5 IGHM PGD COPB1 SLC3A2 GNAI3 ANKAR EIF2S3 TOP2A DDOST CALU RPL10A ARF6 DOK1 UBE2D1 TUBB1 CPSF6 GPC4 TAGLN2 CCT7 IGF2R S100A9 PLOD1 DRC4 STIP1
TNRC6B ATP5MF DDX20 SCRIB SNU13 PRRC2C HSPA6 RPL13A NPM1 RCN2 RPS23 MYH11 HSPA4 HSPD1 EXOSC2 CAND1 ANAPC1 CLNS1A RPL6 LONP1 RRBP1 NCOA7 KRT2 TUBG1 KRT31
KYAT3 NBR1 MYH10 REL DGAT2L7P CLTCL1 SRSF10 RNH1 HNRNPUL1 ZNF638 PGK1 SGPL1 AARS1 MYL6 NME1 ENO3 PSMA3 AGO1 PEA15 SNRNP200 EIF4H SEC61B CDC5L TBC1D2B RGPD6
KCNQ1 SFN PLEC PSMD4 TK1 NCBP1 IGF2BP1 HSD17B4 CKB EPS15 MSH6 ANAPC11 EIF5 CDIPT GMPS BTRC ARL1 RPS25 RAB3C FAR1 SIPA1 DNAJA1 SET PSMC1 PSMC2
RBMXL2 SLC5A3 POLR2C TARDBP MDN1 AMER1 OLA1 TNKS2 EIF4ENIF1 CDC27 PAICS ETFA ALDH9A1 RCBTB1 F8 PRPF6 PSMB10 CHTOP TRA2A MIF PCNA PAGR1 SEC61A1 DNAJC10 DAB2
MYC SLX4 CPNE1 RPS13 DHX8 RAB35 CUL5 OAZ1 CDK20 FDFT1 FN1 HNRNPA0 LTV1 EIF3I PAAF1 NDUFA8 IGHG1 GSTM1 SUCLG1 BUB3 MYO5C NCOA5 PSMB2 POFUT2 DIAPH1
ST13 HNRNPD DDX52 CCNA2 PRPH G6PD PHB1 RPL28 BAG6 BCR TRIM21 PSAT1 PHGDH ANP32B SARS1 RPL27A H1-10 TCP1 RBM3 SKP2 EXOC4 MRPS28 SND1 FLNB AXIN1
WDR45B PSMB3 TUBA3C SEC24A HSPB1 TFG ENO1 CLTC MAD2L1 PRPF39 ERCC3 SMARCC2 VHL UBE2M FOXK2 HNRNPA2B1 DDX21 PDIA3 KRT1 DNAJA3 GYG1 PPP1CA MTHFD1L CHD4 TUBA4B
IGF2BP2 KRT5 LCP1 RPL18A GCN1 IRS4 SNRPE DDAH1 CTPS1 FEN1 VCL MARS1 ATP5F1B SAFB2 ACTN4 FYCO1 PSME2 TFPT ACOX1 NUP214 KRT4 BUB1B TPR H2BC21 PDCD6
DDX1 DDX3X PRDX2 PDCD10 LRPPRC EZR USP15 ERCC4 AMPD1 PLOD3 FLCN NDUFA5 TAP1 CLIC2 CEPT1 CIRBP TXNL1 SRRT INO80E PAFAH1B2 ALB SNAP23 MRPL16 ANK2 FLOT2
PPP2R1A IDI1 PSMB4 XRN2 ATG3 NDUFS1 MCM6 MCM7 EEF1A2 IDH3A CKS1B EP400 KBTBD6 RFC3 ALDH1B1 CAD PCBP1 COMT ARF1 IGKV1-5 MTAP ELP1 MMS19 TRRAP SUFU
PRPF38B RPL21 ILF3 HMGB1 CYP2C8 POF1B PDXK ALDH2 HACD3 RO60 PSMD14 CSNK2A1 PYCR3 TIA1 H1-5 ACTN1 SPTBN1 SNRPA GART NUMA1 EIF3H RELA TMPO RPL18 HNRNPK
RPL3 KPNA4 SAMHD1 HSPA8 MAX SAR1A RPS9 NUDT1 MAPRE1 HNRNPA1 ANXA1 PGAM2 NUP205 RSU1 PSME4 VTN NAPA MAP1A MOGS TENM3 TPM3 EXOC1 PEF1 MSR1 FTSJ1
FAU KRT14 HSP90AB2P NSMAF NONO ESYT2 ALDOA SRP14 PRKN PSMA4 LYAR NXF1 PKM RPA1 USP7 CCT2 CKM NFRKB SRSF7 FBL HSPA9 ZNF281 NUP153 ATP5F1C HNRNPR
MCM3 IPO4 MYO9A ABCB7 IGF2BP3 MYCBP2 PABPC4 ACADM RPS5 HRNR P4HA1 THBS1 GTF3C2 MAP7D1 IDH3B GTF3C4 CCN1 HNRNPH2 MCRS1 LDHAL6A FLOT1 CDC20 SRSF1 CACYBP ARPC4
ACTA2 TAF1 LDHB TWF2 OAZ2 EMD AP2A2 PPP2R5B ATP1A1 MYO1B BOLA2 NDUFS2 EIF5A2 DAP3 VAMP2 XRN1 SRRM2 ANXA2 HUWE1 PPP2R5D DYNC1H1 PABPC1 BAG3 KHSRP IQGAP2
RBX1 CALR ACTR3 SLC25A5 PRICKLE1 HNRNPUL2 EIF5A NUMB LSM12 SLC25A13 YWHAE YLPM1 TMEM160 ACOT13 RPN2 ECPAS AP2M1 NOP58 DTD1 H2AC1 MATR3 MAP4 CCT8 YY1 HIGD1A
SQSTM1 PSMG1 CLTB KRT84 EEF1A1 KIF5B FARSB SERBP1 SNRNP70 HSPA1L GABARAPL1 SEC16A IPO7 YWHAZ CALB1 ANAPC7 GAR1 NACA MRPS6 MOV10 RAB7A KHDRBS1 HNRNPF TARS1 RPA2
RAD23A AGL SF3B3 CANX AIMP2 CSNK1A1 RPP38 RPS3 S100A16 RAN FOXK1 RUVBL1 SEPTIN2 ZYX TXN TUBA4A EEF2 AKAP8L NANS H4C6 NUP88 KRT9 RAB14 EPRS1 CHTF18
TUBGCP2 TRIM28 NDUFA9 NIPSNAP1 KRT10 GTF3C1 RPS18 RBBP4 SLIT2 MAP1S HACL2 SERPINB3 CDK2 DDX18 RND1 MSN RPS4X UBB HSPA7 RPS7 PRDX4 DNAJB1 RPS8 RPL35 GEMIN4
PUF60 DSC2 BCKDHA XPOT GSTK1 PSMD12 GYS1 CYP4Z2P GLI3 WBP2 RPS14 RPLP1 ITCH AGO2 HNRNPM PSMB9 NIPSNAP2 IPO5 ARPC3 SYNCRIP NDUFS3 ERH RPL30 DUT CAT
SF3B1 PURA AP3M1 CKMT1A RAD23B SIRT1 EXOSC9 PFKL GAPDH MDH2 BROX LRBA UBA1 TRAP1 PRPF19 PLK1 PSMD5 RAP1B PSMG2 HNRNPCL1 ACTB UBR2 KIDINS220 PAFAH1B1 IQSEC1
PINX1 DLAT RPS16 DPM1 SRSF9 POLE CKAP5 PRPS2 ATG7 EPB41 ZNF326 INO80D RPL38 INO80B SNRPA1 KRT75 SEC24C SMARCC1 CPSF7 ALDH18A1 RPL36 CIZ1 PRPF4 ATP5PO HNRNPA3
UBE2K PEBP1 RAB10 SKP1 UBA52 PDAP1 ELAVL1 USP39 TECR EFTUD2 MYG1 ATG4A RAB33B AFDN UBE2V1 IDH3G PPT1 ALDH3A2 FNIP1 MDH1 TUBB DSG1 RPS24 CCNE1 CCT6A
PGAM1 HNRNPU SERPINB2 PSMD2 NAP1L1 XRCC6 F7 ERLIN2 EPB41L1 RIPK2 RANBP2 QARS EIF3F KRT16 CCNA1 GSK3B KRT82 RBM39 RAB1A NOP56 MYO1C SLC25A6 DENND3 POLR2A PCBD1
FERMT3 FBXW7 PPP2R2B CALCOCO2 BMI1 BPNT1 EMG1 RPL19 SPTAN1 PSMD13 WDR77 U2AF2 RSL1D1 SPATA24 PSMA8 SERPINB4 YWHAQ VIM PSMB1 PPP2R5E PPP3R1 PABPN1 DSP GDI1 SAFB
ZCCHC8 SSR4 QDPR GANAB CNOT1 PFN2 ALDOC ATP5MG IRAK1 RUVBL2 FKBP8 SUPT5H MRPS11 HELLS SMCHD1 RPL11 RPL24 NEDD4 POMP RPL8 TRIM41 RPL27 SRSF4 EME1 DCD
G3BP1 S100A8 NAPG EPDR1 PRMT1 FAM91A1 AIFM1 RPL15 DDB1 YWHAH SH3BGRL2 PPP2R5C ANAPC5 CLINT1 TUFM EIF3B HMGA1 VDAC2 GTF3C3 HNRNPC AURKA NIF3L1 GPC6 PRKAR2A GABARAPL2
ANXA7 CTSA PPP2R1B IARS2 LSM1 PCP4L1 TUBB2A CAPZB PPP1CC MRPS23 ATP5F1A RNGTT BMP2K HMGB2 SNRPC RBM14 PTPN14 H2AC4 RBM12 CPLX1 TKT AHCY TTLL12 PIK3R1 RPL5
SF3A1 EPN1 GABARAP GRB2 SRPRB TRAF6 RPLP0 MAT2A ABCB5 CALM1 ASS1 RPS17 EIF4A1 PDLIM5 SRSF3 OAT AKR1C1 STBD1 PLS3 SMAP2 CRISPLD2 IGHG2 ACOT8 CCT3

Set: PSMB5
proteasome (prosome, macropain) subunit, beta type, 5. The proteasome is a multicatalytic proteinase complex with a highly ordered ring-shaped 20S core structure. The core structure is composed of 4 rings of 28 non-identical subunits; 2 rings are composed of 7 alpha subunits and 2 rings are composed of 7 beta subunits. Proteasomes are distributed throughout eukaryotic cells at a high concentration and cleave peptides in an ATP/ubiquitin-dependent process in a non-lysosomal pathway. An essential function of a modified proteasome, the immunoproteasome, is the processing of class I MHC peptides. This gene encodes a member of the proteasome B-type family, also known as the T1B family, that is a 20S core beta subunit in the proteasome. This catalytic subunit is not present in the immunoproteasome and is replaced by catalytic subunit 3i (proteasome beta 8 subunit). Multiple transcript variants encoding different isoforms have been found for this gene. [provided by RefSeq, Jan 2009] (NCBI Entrez Gene Database, 5693)
Link: http://www.ncbi.nlm.nih.gov/gene/5693
